microRNA set: cysteine-tRNA ligase activity (GO:0004817)
Species: Homo sapiens
Database: miEAA, GO Annotations indirect mature

microRNAs (6):
hsa-miR-155-5p, hsa-miR-30a-5p, hsa-miR-26b-5p, hsa-miR-92a-3p, hsa-miR-652-3p, hsa-miR-30d-5p
